# Congenital lethal myopathy, Compton-North type

Organism: Homo sapiens
Source: Orphanet rare diseases and associated genes

Congenital lethal myopathy, Compton-North type is a rare, genetic, lethal, non-dystrophic congenital myopathy disorder characterized, antenatally, by fetal akinesia, intrauterine growth restriction and polyhydramnios, and, following birth, by severe neonatal hypotonia, severe generalized skeletal, bulbar and respiratory muscle weakness, multiple flexion contractures, and normal creatine kinase serum levels. Ultrastructurally, loss of integrin alpha7, beta2-syntrophin and alpha-dystrobrevin from the muscle sarcolemma and disruption of sarcomeres with disorganization of the Z band are observed.

Associated genes (1):
- CNTN1 (contactin 1): disease-causing germline mutation(s), PMID:19026398

Identifier: ORPHA:210163
Parent terms: is a Arthrogryposis multiplex congenita; is a Congenital myopathy
